Transcription factor: TIGD3 (tigger transposable element derived 3)
Species: Homo sapiens
Database: ChEA3 tissue library, upper GI
Content: genes co-expressed with the factor in samples of this tissue

Co-expressed genes (300):
SSTR5, GEMIN8P4, SLC25A5P5, HOXD11, XRCC6P2, VAX2, HMX1, ULBP3, SLC9A3P2, NEK2P4, RP5-961K14.1, EGFR, TSSK6, KRT9, SCD, RP11-989E6.13, HOXD12, RP11-262H14.5, PKM, TLX1, C1QL4, GJA3, ALX4, PSPHP1, RANP1,
MYBL2, ALG1L6P, RP11-500M8.7, MTX1LP, YBX1P2, FOXM1, ANXA2P1, FASN, TEX19, CCT5, PAX7, SRP9P1, COL17A1, IQCJ-SCHIP1, NECAB2, EIF5A, HOXC13, HNRNPA1P8, AL021546.6, PPIAP9, WNT3A, POTEF, KLK14, CCT6A, ABHD17AP4,
HMGA1P8, HOXD13, G6PD, XRCC6, CRYBB2, PDIA3, LHX3, FAM53A, KRT74, RP11-603B24.2, AC018641.7, YWHAZP2, YWHAG, EIF4H, RP11-5P18.10, HSPE1P3, SSU72L5, ESPNL, CDC25B, AHCY, RP11-571M6.15, PFN1, DEFB126, CDH3, PRPS1P2,
HOXC10, VOPP1, HDGF, LMNB1, MYOF, EEF1A1P16, GOT2, FIBCD1, WNT7B, FSCN1, ALPP, DUSP5P1, MCM7, INHA, ACTL8, YBX1, CHCHD2, RANGAP1, SSU72L2, FAM201B, PLK1, ACTBP1, KRT8P14, GAPDHP65, HNRNPA3P12,
HNRNPA1P59, RP4-641G12.4, EN1, KCNJ5-AS1, VAV2, AJUBA, UBQLN4P1, GAPDHP38, CSE1L, CHCHD2P8, RP11-146E13.5, HTR6, GTF2IP5, SUMF2, CCT5P2, GAPDHP58, IRAK1, NUP210, PADI3, RP11-244F12.1, SAPCD2, KLK6, RP11-216L13.21, ZNF572, NCAPD2,
POLD2P1, GAPDHP69, CAPN1, KRT8P13, HNRNPA3P10, OXCT2, FERMT1, PCNPP1, TPX2, ZNF488, BNIP3P11, GOLGA8K, TSSK5P, RPL9P29, KPNA2, NUP188, OR7C2, TP53TG5, ANLN, RPSAP76, RP11-61N20.3, SLC3A2, HOXC9, ITGB4, CCT3,
DARS2, EMX1, LPCAT1, RP11-540B6.2, RPN2, KRT8P48, KRT18P28, POM121, MSN, POTEKP, HNRNPA1P26, RP11-458F8.1, CS, OAS3, CTD-2033A16.2, EIF3B, MTSS2, SH2D2A, RP11-447H19.1, SCDP1, HSPD1, SPANXA1, SPANXA2, TUBB4B, ARF3,
SNRPFP1, AC090945.1, EIF4A1P7, PXN, UGT1A3, NSUN2, UCN2, TPD52L2, SENP3-EIF4A1, CHCHD2P2, RANP6, CYP2F2P, KLK9, SETP14, CCDC187, AC097711.1, ARTN, TPI1P2, PKDREJ, VSTM5, HSPE1-MOB4, SPANXC, LAMA5, ITGA6, ACTG1P11,
ACTG1P2, NUTM2F, ELF4, RP11-274B21.4, ANXA8, ANKRD63, AC005336.4, YWHAZP4, HSPD1P5, TUBB2BP1, RFWD3, TVP23C-CDRT4, PKMP5, RP11-550F7.1, CEP55, KCNH4, LGALS3BP, HNRNPKP1, MYH9, SF3B3, PRNP, MCM4, ACTBP2, HMGA1P1, CTC-308K20.3,
SLC7A5, KRT8P5, XRCC6P5, TAGLN2, ST13P13, CAV1, RP11-343C2.11, ACTG1P24, PGAM1, GAPDH, SLC7A8, AC002985.3, EIF5AP4, UGT1A6, ACTG1P15, TPM3, SLC25A5, LDHA, NRG1, ST13P4, AC078899.1, MMP14, UNC13D, RP11-34P13.16, HSP90AB1,
CYCSP39, RP11-598P20.3, TKT, HNRNPA1P28, RP11-293I14.2, GPC1, EIF4G1, PSMD2, PSME2P2, EIF3C, SUPT16H, EEF1A2, SNRPB, CTD-2313D3.1, RP5-850E9.3, NOLC1, ANKRD52, PPIAL4C, KDM1A, ANXA2P3, KRT8P32, ALPG, SPR, BNC1, ADAR,
NAP1L4P2, PPP1R26, LMNA, TAS2R38, PCNA, IRX2-DT, AGRN, KRT8P7, TIMCCP1, HNRNPA3P1, ATP5MF-PTCD1, PSPH, UGT1A2P, POLR2A, CTD-3074O7.11, RCC2, HSFX1, RP11-108O10.8, NUCLEOLIN, KRT8P8, MCM2, ZNF280A, RBMXP2, H2BW1, RP11-390G14.1
